Relations of Homo sapiens TCTN3 in MSigDB transcription factor motif sets, through Pathway Commons

TCTN3 has its expression controlled by MIF; RFX1; STAT5A; STAT6; TCF3.